Set: Influenza, Human
Species: Homo sapiens
Database: Harmonizome dataset CTD Gene-Disease Associations
Link: http://ctdbase.org/detail.go?type=disease&acc=MESH:D007251
Set type: disease
Association: gene-disease associations by manual literature curation
Measurement: association by literature curation

Genes (52):
- STAT1 (signal transducer and activator of transcription 1)
- OAS3 (2'-5'-oligoadenylate synthetase 3)
- OAS1 (2'-5'-oligoadenylate synthetase 1)
- EIF2AK2 (eukaryotic translation initiation factor 2 alpha kinase 2)
- ZCCHC2 (zinc finger CCHC-type containing 2)
- IFITM3 (interferon induced transmembrane protein 3)
- XAF1 (XIAP associated factor 1)
- SCO2 (synthesis of cytochrome C oxidase 2)
- IFI44L (interferon induced protein 44 like)
- TREX1 (three prime repair exonuclease 1)
- CCL8 (C-C motif chemokine ligand 8)
- CCL2 (C-C motif chemokine ligand 2)
- OAS2 (2'-5'-oligoadenylate synthetase 2)
- OASL (2'-5'-oligoadenylate synthetase like)
- GBP1 (guanylate binding protein 1)
- CXCL10 (C-X-C motif chemokine ligand 10)
- LY6E (lymphocyte antigen 6 family member E)
- SERPING1 (serpin family G member 1)
- SLC22A8 (solute carrier family 22 member 8)
- IRF7 (interferon regulatory factor 7)
- ISG15 (ISG15 ubiquitin like modifier)
- IFIT1 (interferon induced protein with tetratricopeptide repeats 1)
- IFIT2 (interferon induced protein with tetratricopeptide repeats 2)
- IFIT3 (interferon induced protein with tetratricopeptide repeats 3)
- IFIT5 (interferon induced protein with tetratricopeptide repeats 5)
- SIGLEC1 (sialic acid binding Ig like lectin 1)
- TNFSF10 (TNF superfamily member 10)
- TRIM22 (tripartite motif containing 22)
- IFIH1 (interferon induced with helicase C domain 1)
- PLSCR1 (phospholipid scramblase 1)
- RSAD2 (radical S-adenosyl methionine domain containing 2)
- UBE2L6 (ubiquitin conjugating enzyme E2 L6)
- DDX60 (DExD/H-box helicase 60)
- IFI44 (interferon induced protein 44)
- XIST (X inactive specific transcript)
- SAMD9 (sterile alpha motif domain containing 9)
- HERC6 (HECT and RLD domain containing E3 ubiquitin protein ligase family member 6)
- HERC5 (HECT and RLD domain containing E3 ubiquitin protein ligase 5)
- APOL6 (apolipoprotein L6)
- LAMP3 (lysosome associated membrane protein 3)
- TNFAIP6 (TNF alpha induced protein 6)
- ATF3 (activating transcription factor 3)
- TDRD7 (tudor domain containing 7)
- TOR1B (torsin family 1 member B)
- PARP12 (poly(ADP-ribose) polymerase family member 12)
- MX1 (MX dynamin like GTPase 1)
- MX2 (MX dynamin like GTPase 2)
- IFI6 (interferon alpha inducible protein 6)
- RTP4 (receptor transporter protein 4)
- IFI27 (interferon alpha inducible protein 27)
- RIGI (RNA sensor RIG-I)
- IFI35 (interferon induced protein 35)
